Organism: Homo sapiens
Source: Harmonizome dataset DisGeNET Gene-Disease Associations
Set type: disease
Association: gene-disease associations curated from genetic association studies
Measurement: genetic association by data aggregation from genome-wide association and other genetic association studies

Genes (31):
ARG1, ATN1, BCL2, CASP8, CCND1, CD163, DCX, DDC, EFS, FOXP3, GZMB, IL10, IL21, IL22, IL6, KMT2A, L1CAM, LPAR1, MCL1, MICOS10-NBL1, MTHFD2, MYCN, NBL1, PAICS, PPT1,
SST, ST8SIA2, STC2, TAC1, TH, TINAGL1

Set: Metastatic Neuroblastoma
Link: https://www.disgenet.org/browser/0/1/0/C4722306
